Organism: Homo sapiens
Source: Harmonizome dataset GeneRIF Biological Term Annotations
Set type: biological term
Association: gene-biological term associations from literature-supported statements describing functions of genes
Measurement: association by literature curation

Genes (645):
A2ML1, ABCA1, ABCG2, ACE, ACE2, ACKR1, ACO1, ACP5, ACTA2, ADA, ADAM12, ADAM15, ADAMTS1, ADGRV1, ADIPOQ, ADIPOR1, ADORA2A, ADORA3, ADRB2, ADRB3, AGTR1, AHR, AHSG, AIFM1, AKAP5,
AKT1, ALB, ALDH2, ALOX12, ALOX15, ALOX5, ALPL, AMBP, AMER1, ANAPC7, ANG, ANGPT2, ANOS1, ANTXR1, APBB1, APC, APCS, APLP1, APOA1, APOA2, APOA4, APOA5, APOB, APOC2, APOC3,
APOE, APOH, APOM, APP, AQP1, AQP3, AR, ARHGEF12, ARHGEF3, ARRB1, ARRB2, ASCL4, ASIC1, ASIC2, ASIC3, ATM, AURKA, B3GAT1, BACE1, BAK1, BAX, BCHE, BCL2, BECN1, BGLAP,
BHLHA15, BICC1, BIRC5, BMI1, BMP2, BMP4, BRAF, BRCA1, BRCA2, BRCA3, BTAF1, BTBD7, BTN2A1, CA9, CACNA1A, CACNA1B, CACNA1C, CACNA1E, CACNB2, CADM1, CALB1, CALB2, CASP1, CASP3, CASR,
CAST, CAT, CCKBR, CCL5, CCNA1, CCND1, CCR5, CD14, CD151, CD163, CD34, CD36, CD38, CD68, CD81, CD82, CDC27, CDH1, CDKN1A, CDKN2A, CDX2, CEBPA, CEBPB, CENPE, CETP,
CHEK1, CHGA, CHI3L1, CHRM1, CHRM2, CHRM4, CHRNB4, CKAP5, CLCN1, CLCN3, CLCN7, CLEC2D, CLU, CMA1, CNOT3, CNR1, CNR2, COL17A1, COL1A1, COL1A2, COL4A3, COMT, CP, CRHR1, CRTAP,
CSF3R, CTNNB1, CTSF, CTSL, CXCL12, CXCL8, CXCR4, CYBB, CYP17A1, CYP19A1, CYP1B1, CYP21A2, CYP27B1, CYP2D6, DBNL, DCN, DCTN2, DCX, DEFB104A, DGAT1, DIO2, DKK1, DKK2, DKK3, DLG4,
DLK1, DLL1, DLX3, DNM3, DRD1, DRD2, DRD3, DYNC1I1, EDN1, EDNRA, EGF, EGFR, EGR1, ELF1, ELP1, ENG, ENO2, EP300, EPHA1, EPHA2, EPO, EPOR, ERAP1, ERBB2, ESM1,
ESPL1, ESR1, ESR2, ESRRA, ESRRG, ETS1, EXT1, F10, F2, F2RL1, F8, F9, FADD, FDPS, FGA, FGF18, FGF2, FGF23, FGFBP1, FLNB, FLT1, FLT4, FMN2, FMR1, FN1,
FOXA1, FOXA2, FOXO3, FOXP3, FRMPD4, FRZB, FST, FTMT, FTO, FURIN, FYN, FZD6, G6PD, GABBR1, GABRA1, GABRE, GALNT3, GC, GGCX, GH1, GHR, GHRH, GHRL, GIPR, GJA1,
GLRA1, GLUD1, GM2AP1, GP1BA, GPR15, GPX1, GREM2, GRIN1, GRM2, GSR, GSTM1, GSTP1, GSTT1, GULP1, HAX1, HBA1, HBA2, HBB, HCAR2, HDGF, HDLC3, HGF, HIF1A, HLA-C, HMGA2,
HMOX1, HNRNPK, HORMAD1, HP, HPSE, HRAS, HSD17B1, HSD3B1, HSF1, HSP90AB1, HSPA4, HSPA6, HTR1A, HTR1B, HTR1D, HTR2A, HTR3A, HTR6, HTT, IAPP, ICAM1, ICAM3, ICOSLG, ID1, IDO1,
IFI27, IFITM5, IFNA2, IFNAR1, IFNB1, IGF1, IGF1R, IGF2, IGFALS, IGFBP1, IGFBP3, IL10, IL15, IL17F, IL18, IL1A, IL1B, IL21R, IL33, IL36A, IL6, IL6R, ILF3, INS, IRAK1,
ITGA2, ITGA2B, ITGA5, ITGAM, ITGB1, ITGB2, ITGB3, JAG1, KCNA3, KCND2, KCND3, KCNE1, KCNE2, KCNH1, KCNH2, KCNIP2, KCNJ2, KCNQ1, KCNS3, KDR, KIF6, KIR2DL1, KIR2DL2, KIR2DL3, KIT,
KITLG, KL, KLHL1, KLK3, KMT2A, KRT20, LAMP1, LATS2, LCAT, LCN2, LCT, LDLR, LDLRAP1, LEP, LEPQTL1, LEPR, LIPC, LPA, LPL, LRP1, LRP1B, LRP5, LRP6, LRP8, LRPAP1,
LTBP2, LTF, LYVE1, MAOB, MAPK3, MAPK8, MARK3, MATN3, MECP2, MEF2C, MET, MGLL, MGP, MICA, MIF, MIR126, MIR185, MIR21, MIR29A, MIR328, MIRLET7B, MKI67, MLH1, MMP1, MMP14,
MMP2, MMP9, MPO, MPP7, MSH2, MSR1, MTHFR, MTOR, MTRR, MTTP, NCAM1, NCK1, NCOA1, NCOA3, NDEL1, NDRG1, NDRG2, NEDD4, NEDD4L, NF1, NFKB1, NGF, NME1, NMNAT1, NNT,
NOG, NOS2, NOS3, NOTCH1, NOTCH2, NOX4, NOXA1, NPAS3, NPM1, NPPB, NPR1, NPY, NR1D1, NR1H2, NR1H3, NR3C1, NRG1, OLR1, OSCAR, OXT, P2RX7, P2RY12, P2RY2, PBX1, PCNA,
PCSK9, PCYOX1, PDGFA, PDGFB, PDGFRB, PDPN, PECAM1, PGF, PGR, PIK3C2A, PIK3C2B, PIK3CG, PIR, PLA2G5, PLA2G7, PLAU, PLAUR, PLCL1, PLTP, POMC, PON1, PON2, POSTN, POU5F1, PPARD,
PPARG, PPARGC1A, PPARGC1B, PPP1R1B, PRDM2, PRKCA, PRMT3, PRMT5, PRODH, PTAFR, PTEN, PTGS1, PTGS2, PTH, PTH1R, PTH2R, PTHLH, PTPRC, PTPRF, PTPRS, PTTG1, PVALB, PYY, QPCT, RAB2A,
RAB4A, RABEP1, RAI14, RB1, RBP4, RDH5, RELA, RELN, RGS4, RGS5, RHD, RLBP1, RNASE2, ROCK1, RRN3, RUNX2, RXFP1, S100A13, S100A9, SAA1, SCARB1, SCARB2, SCGN, SCN5A, SCN9A,
SELP, SEMA7A, SERPINA1, SERPINB2, SERPINB5, SERPINE1, SERPINF1, SFRP1, SFRP4, SHANK3, SHBG, SHOX, SIRT1, SLC18A2, SLC1A5, SLC25A4, SLC38A1, SLC4A1, SLC5A1, SLC6A1, SLC6A3, SLC6A4, SLC9A1, SLIT2, SMAD6,
SOD1, SOD2, SOS1, SOST, SOX6, SOX9, SP1, SPARC, SPP1, SPTBN1, SREBF2, SRGAP2, SSTR2, SSTR3, STAT3, SYK, TAC1, TACR1, TANK, TAOK1, TAS2R50, TBCB, TBX5, TBXAS1, TCF4,
TCF7L2, TCIRG1, TERF1, TERT, TFAP2B, TGFB1, TGS1, TH, THBS1, THBS2, THRA, TIMP1, TIMP2, TIMP3, TLR4, TM2D1, TNF, TNFRSF11A, TNFRSF11B, TNFRSF1A, TNFRSF1B, TNFRSF21, TNFSF11, TNFSF15, TNS2,
TOX3, TP53, TPBG, TPH2, TPSAB1, TREM1, TRIO, TRPS1, TRPV1, TSG101, TSLP, TSPO, TXN, TXNIP, TXNRD1, TYK2, TYMP, UBE3A, UBTF, UCHL1, UGT1A1, UGT2B17, VAMP8, VASH1, VCP,
VDR, VEGFA, VEGFC, VEGFD, VHL, VIM, VIP, VKORC1, VLDLR, VPS13B, WNT10B, WNT16, WNT3A, WT1, XRCC3, XRCC5, YBX3, ZBTB40, ZBTB7A, ZFYVE27

Set: density
